# Nucleus of the lateral olfactory tract, pyramidal layer

Organism: Mus musculus (genes given as human orthologs)
Source: Harmonizome dataset Allen Brain Atlas Adult Mouse Brain Tissue Gene Expression Profiles
Set type: tissue
Association: gene-tissue associations by differential expression of gene across tissues
Measurement: gene expression by in situ hybridization

High expression (822):
ARF1, ZWINT, GRIN1, DEUP1, IL2RG, FBXL2, TNFAIP3, ROR2, PRR15L, SIM1, KPRP, LRBA, SNIP1, MIA2, CCDC122, RNF167, LPIN3, LENEP, EIF4G1, LYPD1, GFOD2, ODAPH, CSNK2A2, SGCE, UVSSA,
ANTXR2, PUM1, GPR152, RAB2A, ACAP3, SRPK1, FRAS1, PRSS21, HOXB1, PICK1, DMRTB1, TRIM26, GATA3, MRPL27, ALDH3B1, ANGEL1, ZBTB34, PABPC1L, AP2S1, FSTL4, ERH, SEMA6B, TEKT3, FGR, SLC67A2,
SLC43A1, IL17A, WDR19, HSPA1L, PLD3, AURKB, MYF6, PROC, CCDC93, RPL21, COPS8, CETN2, NT5C3B, DLG5, CSE1L, SUGT1, CYP3A7, KTI12, PABPN1L, MRPL52, SYN2, PTPRN, TCP1, MRGPRX2, RNPEPL1,
PLEC, PIWIL1, CCDC159, TCEAL9, NEDD8, DSE, FBXO43, ALOX5, PACSIN1, MN1, PRDM4, PBLD, PNLIP, SYNGR3, FAHD1, KLK12, MST1R, PCDHA4, LRRC25, BDH2, MBL2, RAD51AP1, CYP27B1, SLC31A2, DISC1,
GALNT11, MRO, ARMH1, ZNRF2, NLGN2, LCK, TMC4, HOXA4, AP2M1, TDRD3, ADGRL3, NFXL1, ATP6V0D2, IQCC, RMND1, RAB11FIP3, DHX30, MAP3K12, VRK2, IFT56, PRELID1, ZGPAT, EIF4ENIF1, GNAZ, SNCB,
GPRC6A, PFAS, PIGM, SPICE1, RNF183, CTCF, BCL2L12, PDE6A, VPS28, ZSWIM1, SLC52A2, AP5M1, PRR12, GNPAT, NUP160, TRIQK, BCL9L, RCCD1, CHMP4C, ZNF483, E2F2, PES1, SPTLC1, RNF10, UCP2,
NUAK1, ANKMY2, C9orf85, ERBB4, TMEM213, CTNNA2, DRAXIN, EXOSC5, EIPR1, MAD2L1BP, PSMB5, SLC35G6, TRAPPC6B, ZNF354A, RSL24D1, GLRA3, CDH16, B4GALT2, NPAS4, RUNX1T1, SCP2, KRT24, TBP, POFUT4, SMC5,
VEGFC, ROMO1, CDH19, SERPINA1, HNRNPC, BTG4, PPP2CA, TRAM2, ACTR2, TMEM65, PNCK, SLC16A8, SLC23A1, HNF4G, ATF6, CFAP119, PHLDA2, CPPED1, RAD54B, NR1H4, MARCHF6, SMARCD3, RFTN1, SPPL3, ABHD5,
PRPF19, EIF4EBP3, OMA1, CCIN, SGCD, LCMT1, PSAP, CCR10, TBPL1, SSBP2, SLC22A24, CENPE, REG1A, RCC1L, DACT1, KDELR1, NUP43, PDXP, BNIP2, GABRB1, TIFAB, ZFAND3, GPR162, TMCC3, DACH2,
GNB1L, EMID1, MTRF1L, SOAT2, MCM4, NCAPH, MUCL3, TMEM128, MRPS33, MEA1, EEFSEC, PLEKHG4, SCN5A, PTPRN2, LYSMD3, CHCT1, C10orf90, ZC3H11D, EMC4, FGF9, SLC13A5, ALDH18A1, ANKRD34A, FAM241B, ANKRD40,
RNASEK, TADA1, RTL3, SFXN1, KCNE4, CFAP57, CDO1, RBM41, MARCKSL1, CCDC42, MYH11, GIN1, CARM1, HES2, LSM12, IL25, HAND1, LRRC18, MTPAP, GDF1, RPS15, REEP3, PLEKHA1, RABGAP1L, MRPL44,
PLAC1, FCSK, SYNPR, NME3, INHA, SKP1, IGFBP1, MFAP2, SLC25A23, GCH1, PRSS46P, KRT27, BRINP3, YIPF4, ANAPC13, ARMC7, HAUS5, PAH, ZC3H10, MFNG, TOX3, RNFT2, SWI5, AP3M2, RAB3C,
CLDN10, RAB19, ARL13B, FLVCR1, NOP16, TSPAN10, AURKC, CUL1, RPRM, TOMM6, BEX1, SCRN1, TCIM, KCTD19, CAND1, SYTL1, AP3D1, CLEC7A, MSL1, GMDS, SLC25A26, TRAPPC2L, SDHC, RRP36, HYAL3,
ANTXR1, ASIC3, MORN2, BROX, SMYD3, GDF7, FLI1, TMEM52, KRT40, UVRAG, GNRH1, MELTF, TAP2, ACOT8, CRK, LTBR, NLE1, CCRL2, AFP, TLX3, GMEB1, EFHC1, C11orf58, MICAL2, SLC22A1,
REXO2, PAFAH1B2, IL31RA, RGCC, SNURF, CCNB2, THUMPD1, RIOK3, COMMD5, YLPM1, LRRC69, ANGPTL7, SMPX, VIL1, SLC1A5, INSYN2A, TRIB2, POMK, IGSF8, NLRP4, MC4R, CBX5, KDM8, MEP1A, DSG1,
ATAT1, IGBP1, ASIC2, WDPCP, OCLN, SOCS5, ATP2B4, RSPO3, ATP6V0B, EPHX3, ALDH3A2, RASA1, NNMT, KDF1, CUL2, CDK5R1, TJP1, IMPG2, OAZ3, RAPGEF4, IFI35, FKBP14, CEP250, CCDC59, SPEM1,
KAT2A, CD163, PSMD10, TACR1, GET4, NANP, POLR2B, MARVELD2, SPTBN4, COXFA4L3, STMN3, SLAIN1, CSTF2, TMLHE, CUZD1, GBP2, BLOC1S1, SCG2, RIMBP2, HDGF, TTLL3, ARL4A, IL27, EPX, SV2A,
PFDN1, CCDC63, PSMA7, ARF5, EPS8L1, TMEM179, HNRNPU, SEPTIN14, NAB1, TMPRSS11A, STAC2, ANXA10, NSMCE3, HSD3B7, PAX1, GJA3, NUDCD3, CABP5, CDC42EP5, ZNF354C, SLC24A3, CIP2A, GBP3, LIME1, WFIKKN2,
CCKAR, UBE2H, LRRC55, NUTF2, HINFP, EARS2, CELF3, MEF2A, ANKRD13C, PLCZ1, CAMK2D, PFKP, TMEM219, SLC44A4, CHRNE, TAPBPL, KLHL10, ZNF263, SLX9, MYLIP, CRISP2, SCLY, EGLN2, NCSTN, NIM1K,
DSTYK, GJA5, MICU1, YIPF5, CAMK2G, RAD17, GNGT2, KYNU, GPATCH1, ADAMTS13, FNDC4, TMA16, PGLYRP3, B3GALNT1, LOC101929327, MROH9, SEPTIN6, ERLIN1, SLC26A9, SORCS2, STOML3, TMEM82, ISX, TRIM31, CDC37,
LIM2, BPIFB3, TINAGL1, INMT, MACROD1, MMS22L, ARHGAP1, SHLD2, DPEP1, CRYBB1, GNL3L, PSME1, LANCL2, RBM6, GPA33, AUP1, DET1, SRD5A2, ADGRG4, UHRF1, EGFR, PDSS1, GARIN1B, MANSC4, SLC1A7,
TMIE, ADM, SSH3, SLC41A3, ZNF623, POLR1H, F2RL1, PDGFRL, CAV1, AP2A2, ACSM3, NOL11, BAMBI, ILKAP, ALLC, GALNT5, PNMT, NFYA, CXCL13, KRT76, ANKDD1B, STC1, TRIM44, DDX25, SLC25A32,
SI, EIF4G3, PROX2, ABTB1, DHRS4, HENMT1, HTR5A, MTERF1, MYT1L, DESI2, ANKZF1, SLC44A3, BAZ1B, SLC46A3, IRAK3, TIMMDC1, BNIPL, MTA1, KANSL1L, CDKL4, APIP, HNRNPK, ILF3, ICOS, UNCX,
C19orf25, THOC1, IL20RA, VPS16, NMI, KIN, AKIRIN1, STAMBP, MMP11, VPS4A, POLR3D, FIS1, PEX5, NRM, IRF5, GNMT, GINS4, LTA4H, GBP4, NSUN7, ADCY6, SERPINE1, PISD, CCDC106, PLAG1,
PCDHGA7, UBIAD1, STX1B, NDC80, TMEM68, TM4SF4, PXMP2, SLPI, KRTAP13-2, CD2AP, PLCH1, KCNJ16, CCNB1, TRAM1, NDUFB9, HLTF, BLCAP, GADD45B, NYX, FOXL1, DHRS11, ERLEC1, MEIOB, AGK, WIPF1,
THOC3, TERT, RNASE4, PIAS4, PNISR, MOGAT2, TMEM120B, ZNF638, SPINK1, SMYD5, TRA2A, SEZ6L, PRSS23, GTF2F2, BUB1, SNRNP27, MAP3K13, MAPK9, FLRT3, CMTM7, SLC28A2, APOA4, LONRF3, L2HGDH, TSGA10IP,
AIMP2, ZCCHC18, SLAMF9, AMZ2, LSMEM1, NECAB2, CASK, PADI6, LOC728763, CRISPLD1, OBP2B, NLGN3, EIF4A3, NLGN1, PRR14, RAD54L, MIOS, ZFAND6, OSGIN1, SSBP4, SIX1, PRNP, HUWE1, PPP1R3A, ADCK2,
POLR3C, KCNB2, BTN2A2, ZHX2, SEMA6D, PROZ, GRIP2, DARS2, RNF130, NUCB2, LCN2, KCNV2, KIFC2, MRPS31, OR52J3, B4GALT6, WNT3A, UPP1, NT5M, EYA2, MBOAT7, ETAA1, SSTR1, GCLC, GPR85,
RANBP17, KDM4B, IFT20, PSMC3IP, GTF2H1, SLC30A1, CNOT1, NRXN1, ACTL6B, NUCKS1, EIF2B1, CDON, MEF2B, SERPINA6, CPSF3, SLC34A2, ERN2, OPN1SW, RANGAP1, CBLC, GCNT1, AGPAT1, KLHDC2, PPP1R7, DPM3,
ATP1A1, ASPHD2, PSMD6, PCDH11X, INTS6L, HTR2A, ATF4, NR2E1, TEP1, PEX3, STAR, HMG20A, ATP5MC1, WNT11, GRAMD1A, SLC16A14, GLRX2, AFG3L2, RLIG1, IKZF1, GFM2, MACIR, NUPR1, PRKCZ, C11orf65,
PKM, OTUD6A, MOV10, KIF18A, ALDH16A1, TMEM45A, CPN2, CDC73, ZBTB7C, WDR37, BMP15, CGAS, C3orf52, TCF23, HSPB2, SSR4, PPM1G, ZBTB22, CHST11, ZSWIM3, RCC1, CSMD3, PTGER4, ATP6V1B1, TRIM68,
PNLIPRP2, CPNE6, CRYBG1, SETD2, BIK, GCC2, MYBPC2, NT5C, ANKRD22, CAMP, AVEN, HNRNPR, BET1L, PCK1, CCL11, IGFALS, ZNF613, MAP3K6, ATP6V0C, FKBP11, RARS2, TMEM143, MREG, HOXC10, HAUS3,
WBP11, SMAGP, PQBP1, GRHL1, CAPG, CD3D, CDYL2, INTS13, ARL1, RBM19, SVBP, RIPPLY3, CFAP96, IGSF3, KREMEN2, ARR3, TMEM186, TMEM140, RNPC3, MIP, PPY, LOC100129924

Low expression (754):
TIPARP, PRKRA, IBA57, SKIC3, SEPTIN2, ZNF354B, SLC16A12, HDX, WNT6, CIB3, TRMT1L, BEST1, CHCHD1, SMARCD2, EYA4, STARD5, METTL5, MATN3, IAH1, PUS7L, MED18, STK31, FAM193A, PCID2, GPM6A,
UBE3C, DAND5, SEMA7A, SEC24A, EHMT1, ZBTB40, SNRNP35, DOK1, TSPAN11, DYTN, CLCA4, BCLAF3, RIN3, PUSL1, EIF1B, PHF8, ADGRD1, PARPBP, KRT6B, SP1, NEU1, TMEM266, LLGL1, SCGN, ABCA6,
GALC, MTHFD1, ZSWIM5, MRPL34, TBCD, PLAA, PLA2G1B, HAS2, SEMA4A, TLR5, ABHD14A, TPD52L2, SCGB1A1, HAGH, MYO1D, STK38L, NAALADL1, DDIT3, WNT8B, LETM2, NFE2L3, CEP295NL, C16orf86, MUTYH, AZIN2,
ZNF260, LIF, VANGL1, ROS1, ZNF266, TRIM6-TRIM34, IL11RA, BYSL, ITFG2, POLD4, HDHD3, REPS2, JRKL, MARCHF11, RING1, CTTNBP2NL, SLC35D2, AK4, MED19, CPVL, PIEZO1, ZFC3H1, EXOG, FAM117A, ASB5,
CFAP58, BLTP3A, PLA2G4F, ZNF519, RDH14, CDKL1, PSMB2, ACYP1, PMM2, PGAM1, VEPH1, AIFM3, ATP6V1G2, TSGA10, AMN, IHO1, LCORL, PIK3IP1, IL12RB2, SLC37A2, SGO2, CNN3, CASP9, F13A1, B3GALNT2,
TP53BP2, HAUS2, NAP1L3, OCIAD1, ETFB, IARS2, RNF103, MARS2, NPRL3, FSIP2, KBTBD11, TIFA, SEPTIN7, HELQ, TMT1A, TEKTL1, PTPRM, TYW1, ACAT2, ANKH, ZNF383, ANTKMT, POLR1F, ATP2A2, MTREX,
STOX1, XPC, HOXA5, ATIC, ZUP1, GPR180, MSH6, GGA3, MTOR, RALGAPA2, FAM135A, SH2D1B, C11orf97, GPR3, PIK3C2G, PCGF3, FAM174A, KCP, ABI1, SLC12A5, PGC, RTRAF, RORA, PKN3, RGS19,
RALGAPA1, SLC2A2, KLC4, ZNF182, THY1, PAFAH1B3, RWDD3, GYS1, NIPAL1, UGCG, CCP110, HECW2, RIGI, UBR1, GATAD2A, TBC1D23, BRDT, ARL14EP, ASB14, TMEM74, PNLIPRP1, SLC39A14, SMC2, TLCD3B, PAK1IP1,
COPS3, SNPH, FGF17, SGPL1, CYBC1, C2orf81, OR56A3, GEMIN5, MROH1, PHB1, CPLX1, LRIF1, CLDN22, SRSF10, DHDDS, PDIA6, MARCHF4, COL8A1, SNW1, SLC22A4, AKTIP, MOSPD2, ASIC4, OR6K2, CDKN2B,
MGAT4B, POPDC1, MCM6, PCM1, SLC20A1, ZNF704, SYPL1, COL2A1, MRPL47, RGS9BP, TAF15, HEXIM2, TMPRSS5, CXCL3, LOC102723899, FUT4, ITGB3, OR52B4, RPS6KA1, NBEAL2, RMND5A, TONSL, ZDHHC9, PABPC4L, CARMIL1,
ZNF707, EGFL8, RHPN1, ADIPOR2, ADAMTS12, FBXO46, CNTNAP2, IDUA, NDUFAF7, PPTC7, GPBP1L1, RGS6, DRC4, TOM1L2, ZBTB42, GNB3, FAM8A1, KIF26A, TLR1, SLC35B1, MORN1, PRMT7, FFAR3, ZNF804B, LOC101929469,
FN3K, IL17RE, CPSF4, MSS51, TMC3, KIAA1614, PRP4K, MAPKAPK3, PAX2, TMEM71, RBM15B, ZNF560, MBD2, FES, TBX3, URGCP, NR2E3, NFAT5, DAP3, FBXL17, PNN, CCDC116, PHLPP1, RAB37, ZNF764,
TIMM13, SCAND1, PSME3IP1, AKR1B1, ZNF687, NUP210, SNAPC3, DMAC2L, ZBTB4, ORAI2, EIF3K, MYPOP, SPX, TAS2R1, PRR15, ZYX, CSTB, NDUFC1, RAB39B, NARS1, CFAP36, WNT7B, TMEM238, ITGB1BP1, KNOP1,
MCM2, ABCB9, COX4I2, UBQLN3, BRPF1, CYTH1, KNSTRN, PREP, CPD, MTRFR, BACH2, SDCBP, CKAP5, NIPSNAP1, WDTC1, H1-6, RFX7, MEN1, C5, COX4I1, LRRC46, DNM1, ODR4, PTER, GAB1,
NMRAL1, AGO1, SUCLG1, STK25, SLC5A12, PEX13, FBXO33, ERICH1, HIPK1, STK36, POP4, CD1D, OXLD1, MICALL1, PRR18, PDCD1, MBD4, SRD5A3, CPM, NR1D2, TSGA13, OSTN, SLC12A4, FOXC1, MOCS3,
PAQR8, ACSM2A, LRP8, CD3G, GLB1L3, ATP11A, EXOSC1, EBPL, SLC22A15, PI4K2A, IGF1R, PXYLP1, COL15A1, SPTAN1, ZFP91, P2RX4, SLC16A1, LVRN, CENPO, ATR, PYGO1, AMIGO1, LYPLA1, CC2D1B, UGGT1,
ST6GALNAC4, AGO3, AVPR2, PPFIBP2, DNAJC11, SHB, EIF4A2, SH2D4B, TLNRD1, EID1, ESRRG, ENPEP, ENTREP1, PRORP, PPP2R2D, CMAS, DCAF8, MVP, ZNF395, HS6ST1, MGMT, DSC1, LARP4, SERPINB12, ZFP36L2,
TLK2, NKAIN3, FTO, PCGF2, COX7B, SLC13A2, ZCCHC2, IL36A, ADPRM, CEACAM19, HP, RRP15, DRG1, TICRR, FGD3, C9orf72, FCRLA, IL15RA, ATRX, CNST, S100A4, SLC25A39, SSH1, ESPL1, GPR20,
MSL3, KXD1, EPG5, MTRR, DAO, GRM6, RRP1B, SYCE1, PDP2, DPM2, TM2D1, NR1I2, NFASC, CCDC90B, KCNMB1, BLTP3B, ANKRD29, USP54, CFAP97, CPNE1, SLC15A3, WNK1, SALL3, CHRNB3, RPS4Y1,
DCUN1D1, BLOC1S6, C8orf76, MAGEB5, SOD1, ABTB2, RELB, RNF20, YIF1B, AGL, MICALL2, MTMR1, NDUFAF2, SLC16A5, COL27A1, TPI1, CDK5RAP2, CECR2, ZMYND19, SLC10A1, NTN4, TAF11, ASB13, RFX6, RND3,
COPS5, CRYBG3, OPTC, AFG2A, SEC11A, RGS5, TBX22, HAO2, FBXW5, TCIRG1, NRBP1, RD3, PMS2, CFAP74, TADA2B, CALML5, XRN1, GPX2, ZSCAN22, TAS2R38, EML3, STRA6, SMOX, HSP90B1, CENPU,
ABRACL, FBXL5, NUDT18, BBX, CLSTN2, AVL9, KCNA2, TCP11L1, PRUNE2, ADAMTSL2, CRKL, IDH3B, MAP3K11, BCAT1, ZFP1, TRAP1, TRPM5, GZF1, ONECUT2, KLHL34, BACE1, SGSM3, CAMK1G, BSDC1, PFKL,
HOXB5, KIFAP3, PIN1, CENPC, HOXD4, TRIM71, FNIP2, IDH3G, UBXN7, LDLRAD4, MDGA2, XBP1, PURG, BPHL, MUS81, POLE2, ZNF672, CABP4, FGF18, TUBE1, CERS2, ADAMTSL3, QNG1, EP300, CALCB,
ADGRG7, RUVBL2, P2RX5, UTP3, PTCHD1, DNHD1, DNMT3A, EDEM3, CATSPER2, ZNF235, LCOR, PHYKPL, FBXO24, UBXN11, KIFC3, DMAP1, GPAT4, DMRT3, UBE4A, NAIF1, OGFOD2, BMS1, INPP5J, CROT, USP19,
TXNDC17, CISH, STARD6, TOR1AIP1, ZNF277, POM121L2, MCOLN1, PDCD2L, ZFYVE21, DISP1, PPP1R9B, GPR150, ICMT, MYADML2, MYO1A, GPR183, F11R, SNX17, ABRAXAS2, OGDHL, PSAT1, SPATC1L, TVP23B, SP2, GSTM1,
CCDC158, FRMD5, HTR4, ARHGAP23, C22orf23, CTBP1, TMEM132C, FBXW8, LUZP2, MRFAP1, TRPM2, KCNQ2, ZMAT4, GP6, UQCR10, FRMPD4, TCFL5, SYNE1, JAM2, POLR1C, GREM1, VPS4B, NR0B2, BICD1, HCN4,
XKR5, CTBP2, NXPE3, C18orf54, ZNF146, RTKN2, PUS3, ACSL6, EHD3, ITPKB, RALB, SF3B2, CHGB, ZNRF4, AP3S2, BRWD1, BCAR1, HVCN1, ADGRA3, ACTL7A, TEDDM1, GLRX3, LILRB3, IVD, COL19A1,
UBR7, TMEM245, PRPSAP1, TNKS2, BAZ2A, PABPC5, PLCE1, HSPA12B, PHF3, PPIC, ACTR1A, N4BP3, NCOR2, MIGA1, TUFM, PEX26, METTL1, KIAA1328, NFATC2IP, RHOG, RAD50, FGF5, NT5DC1, PIAS2, ZMYM2,
IGSF23, PSMD13, CHCHD3, TMTC2, MYB, TGIF2, CTLA4, PLD1, ARHGAP21, AUH, TLK1, DIP2C, TPH1, MAP7D1, PRDM6, IFTAP, PLEKHS1, EEIG1, BATF2, MORC2, DEXI, ABHD12B, ATP9B, NAGS, ASPNAT,
ATP6V1F, FGF16, DGUOK, TRIM3, MMACHC, PEX16, GPSM1, TG, BIRC6, PIGO, PRSS35, OXA1L, S100B, C12orf60, TOP1MT, DYRK1B, PRSS16, AARD, ITPR3, RUSF1, IL10RA, SH3PXD2A, INSIG2, CEP120, FAM174C,
FGD4, ZNF469, OVGP1, PRKN
